Pathway: teniposide pharmacodynamics pathway
Species: Rattus norvegicus
Database: Rat Genome Database Pathway Ontology annotations
Description: The pathway of teniposide-target interactions and of the biochemical or physiological responses to drug. The drug is used in the treatment of certain cancers and its mode of action is believed to be inhibition of DNA synthesis. Genetic variations can cause differences in the response of the organism to the drug.
Identifier: PW:0002267
Parent terms: is a teniposide drug pathway
Evidence codes: ISO sequence orthology

Genes annotated directly: ISO from SMPDB (4):
Cyp3a2, Cyp3a9, Mpo, Top2a
